Organism: Candidozyma auris
Source: Gene Ontology annotations
Aspect: biological process
Evidence codes: IEA electronic annotation

Genes annotated directly: acts upstream of or within, IEA (4):
CJI97_000499 CJI97_005604 B9J08_000498 B9J08_005523

Further genes annotated to more specific terms (231):
B9J08_001348, CJI97_002734, CJI97_001111, B9J08_003604, CJI97_004813, CJI97_001200, B9J08_000735, CJI97_005060, B9J08_005433, CJI97_003048, B9J08_001868, CJI97_003431, ELM1, CJI97_003515, CJI97_001548, CJI97_001699, CJI97_000173, CJI97_000526, B9J08_004977, CJI97_002089, B9J08_004639, B9J08_000857, B9J08_001611, B9J08_003920, CJI97_001691,
CJI97_000899, B9J08_003355, CJI97_000035, B9J08_003441, RAD53, CJI97_004930, B9J08_000028, B9J08_004720, B9J08_004785, CJI97_000289, B9J08_002940, CJI97_004205, CJI97_000291, CJI97_005331, CJI97_004971, CJI97_000754, CJI97_000024, CJI97_003499, B9J08_000552, CJI97_000509, B9J08_000822, B9J08_000508, B9J08_002848, CJI97_000458, CJI97_005007,
B9J08_002896, CJI97_000736, CJI97_002387, CJI97_004894, CJI97_002904, B9J08_004142, CJI97_004777, B9J08_003736, CJI97_002884, B9J08_003424, B9J08_001959, CJI97_001256, B9J08_005422, B9J08_000847, CJI97_005495, B9J08_003376, CJI97_002041, B9J08_002611, CJI97_005298, B9J08_000549, B9J08_000291, B9J08_002634, CJI97_000865, CJI97_000840, CJI97_000554,
CJI97_003356, CJI97_005641, CJI97_004399, B9J08_001034, B9J08_002977, CJI97_000286, TPK2, CJI97_002251, B9J08_005073, B9J08_004923, CJI97_000307, CJI97_005158, B9J08_003732, B9J08_001726, B9J08_000881, CJI97_005364, MKC1, CJI97_003902, CJI97_003800, CJI97_003451, CJI97_001989, CJI97_004667, CJI97_000875, B9J08_004340, CJI97_005414,
B9J08_002993, B9J08_002544, B9J08_000340, B9J08_002496, CJI97_004718, B9J08_002487, B9J08_003504, B9J08_000524, CJI97_005086, CJI97_002964, CJI97_003806, B9J08_002497, B9J08_004675, CJI97_003995, CJI97_003527, CJI97_003810, CJI97_003018, B9J08_005216, B9J08_003281, B9J08_000596, CJI97_002144, B9J08_000432, CJI97_004101, CJI97_000105, B9J08_000017,
CJI97_000544, CJI97_002999, CJI97_000505, B9J08_002945, CJI97_002665, B9J08_004336, TPK1, B9J08_002445, CJI97_002952, CJI97_003996, CJI97_003809, CJI97_004640, CJI97_005617, CJI97_002636, B9J08_003726, B9J08_000103, B9J08_005412, CJI97_000108, CJI97_002572, B9J08_001619, CJI97_002843, CJI97_003895, B9J08_000100, CJI97_002970, B9J08_001824,
B9J08_003356, CJI97_000432, CJI97_000598, B9J08_001911, CJI97_003013, CJI97_002040, B9J08_000171, B9J08_005249, B9J08_000288, B9J08_004652, CJI97_005632, B9J08_004406, CJI97_005413, B9J08_001580, CJI97_000551, B9J08_004369, B9J08_003822, B9J08_003735, B9J08_002053, B9J08_004522, CJI97_001003, CJI97_001475, CJI97_005464, CJI97_004432, B9J08_005280,
B9J08_001493, CJI97_003677, CJI97_003864, CJI97_004731, CJI97_002905, B9J08_003132, CJI97_000340, B9J08_002060, CJI97_002030, B9J08_001131, CJI97_003430, CJI97_001054, CJI97_003204, CJI97_005640, CJI97_004403, B9J08_000290, CJI97_002244, B9J08_003792, CJI97_004179, B9J08_004028, B9J08_002792, B9J08_005381, CJI97_005516, CJI97_003064, CJI97_003691,
B9J08_002829, B9J08_000108, B9J08_004116, B9J08_002150, CJI97_000292, CJI97_002529, B9J08_000753, CJI97_005096, CJI97_001631, CJI97_002847, B9J08_000307, B9J08_000285, B9J08_000729, B9J08_005331, B9J08_005003, CJI97_002687, B9J08_002070, B9J08_000458, CJI97_003994, CJI97_000730, CJI97_005505, B9J08_000542, CJI97_004800, B9J08_004558, B9J08_005396,
CJI97_005479, B9J08_004029, B9J08_005567, B9J08_000979, CJI97_002485, B9J08_005330

GO term: phosphate-containing compound metabolic process
The chemical reactions and pathways involving the phosphate group, the anion or salt of any phosphoric acid.
Identifier: GO:0006796
Synonyms: phosphate metabolism
Parent terms: is a metabolic process
Child terms with annotated genes: phosphorylation (200); dephosphorylation (31)
